nuclear chromosome part (GO:0044454)
Caenorhabditis elegans, WormEnrichr library GO Cellular Component GeneRIF

Set type: genes linked to the term through PubMed papers that mention both

Genes (67):
ndc-80, hpr-17, ufd-1, clk-1, lem-3, set-17, emr-1, lem-2, sas-5, fbf-2, npp-20, npp-5, pry-1, hcp-4, capg-1, syp-1, che-1, gsp-1, pab-1, nrde-1, set-25, scc-3, fbf-1, tank-1, gsp-2,
trt-1, morc-1, lis-1, dpy-30, syp-3, lin-5, gpr-2, cul-2, ins-33, cdc-48.1, lmn-1, met-2, cdc-48.2, ska-1, lpin-1, pha-4, him-8, apr-1, cec-4, fkb-6, pch-2, htp-1, sid-1, snpc-4, sun-1,
mel-28, mdf-1, dhc-1, npl-4.1, syp-2, nfi-1, gpr-1, lin-53, lin-14, wapl-1, zyg-11, spd-3, bub-1, tpxl-1, pot-1, top-2, syp-4
